# progressive familial intrahepatic cholestasis 1

Organism: Danio rerio
Source: Alliance of Genome Resources disease annotations
Evidence codes: IEA electronic annotation

A progressive familial intrahepatic cholestasis characterized by autosomal recessive inheritance that has material basis in mutation in the ATP8B1 gene on chromosome 18q21.

Associated genes (1):
- atp8b1 (ATPase phospholipid transporting 8B1): implicated via orthology, IEA based on ATP8B1 (Hsa)

Identifier: DOID:0070226
Synonyms: Byler's disease; Byler disease; fatal intrahepatic cholestasis; FIC1 deficiency; PFIC1; progressive familial intrahepatic cholestasis
Parent terms: is a autosomal recessive disease; is a progressive familial intrahepatic cholestasis
